GO term: cyclic pyranopterin monophosphate synthase activity
Species: Danio rerio
Database: Gene Ontology annotations
Description: Catalysis of the reaction: (8S)-3',8-cyclo-7,8-dihydroguanosine 5'-triphosphate = cyclic pyranopterin phosphate + diphosphate.
Identifier: GO:0061799
Parent terms: is a phosphorus-oxygen lyase activity
Aspect: molecular function
Evidence codes: IBA biological aspect of ancestor; IEA electronic annotation

Genes annotated directly (1):
- mocs1 (molybdenum cofactor synthesis 1): enables, IEA; IBA
